cellular response to copper ion (GO:0071280)
Arabidopsis thaliana, miEAA, GO Annotations indirect mature

microRNAs (3):
ath-miR398a-3p, ath-miR398b-3p, ath-miR398c-3p
